negative regulation of phospholipase activity
Homo sapiens, Harmonizome dataset GO Biological Process Annotations 2023

Any process that decreases the frequency, rate or extent of phospholipase activity, the hydrolysis of a phospholipid. (Gene Ontology, GO_0010519)

Link: http://amigo.geneontology.org/amigo/term/GO_0010519
Set type: biological process
Association: gene-biological process associations from curated gene annotations
Measurement: association by literature curation

Genes (8):
- ABL1 (ABL proto-oncogene 1, non-receptor tyrosine kinase)
- ANGPTL3 (angiopoietin like 3)
- ANXA1 (annexin A1)
- ANXA8 (annexin A8)
- ANXA8L1 (annexin A8 like 1)
- BICD1 (BICD cargo adaptor 1)
- PLA2R1 (phospholipase A2 receptor 1)
- RGS2 (regulator of G protein signaling 2)
